# intermediate filament bundle assembly

Organism: Mus musculus
Source: Gene Ontology annotations
Aspect: biological process
Evidence codes: IBA biological aspect of ancestor; IEA electronic annotation; IGI genetic interaction; IMP mutant phenotype; ISO sequence orthology; ISS sequence or structural similarity

The formation of the bundles of intermediate filaments. Intermediate filament-associated proteins (IFAPs) cross-link intermediate filaments with one another, forming a bundle or a network, and with other cell structures, including the plasma membrane. The organization of intermediate filaments and their supportive function in various cells types depends in large part on their linkage to other cell structures via IFAPs.

Genes annotated directly (9):
- Pkp2 (plakophilin 2): involved in, IBA; IEA; ISO
- Krt17 (keratin 17): involved in, IMP PMID:41043210
- Pkp1 (plakophilin 1): involved in, IEA; ISO
- Krt14 (keratin 14): involved in, ISS; IEA; ISO
- Nefm (neurofilament, medium polypeptide): acts upstream of or within, IGI with Nefh (occurs in neuron; occurs in spinal cord) PMID:10461886; IGI with Nefl (occurs in neuron; occurs in spinal cord) PMID:10461886
- Nefl (neurofilament, light polypeptide): acts upstream of or within, IGI with Nefh (occurs in neuron; occurs in spinal cord) PMID:10461886; IGI with Nefm (occurs in neuron; occurs in spinal cord) PMID:10461886 | involved in, IGI with UniProtKB:P16884 PMID:11034913
- Bbln (bublin coiled coil protein): involved in, ISS; ISO
- Nefh (neurofilament, heavy polypeptide): acts upstream of or within, IGI with Nefl (occurs in neuron; occurs in spinal cord) PMID:10461886; IGI with Nefm (occurs in neuron; occurs in spinal cord) PMID:10461886 | involved in, IBA; ISO; IEA
- Eppk1 (epiplakin 1): involved in, IMP PMID:20926261; IBA

Identifier: GO:0045110
Parent terms: is a cellular component assembly; is a intermediate filament organization
Child terms with annotated genes: neurofilament bundle assembly (3)
